GO term: N-acetylglucosaminylphosphatidylinositol deacetylase activity
Species: Schizosaccharomyces pombe
Database: Gene Ontology annotations
Description: Catalysis of the reaction: N-acetyl-D-glucosaminylphosphatidylinositol + H2O = D-glucosaminylphosphatidylinositol + acetate. This reaction is the second step of the biosynthesis of glycosylphosphatidylinositol (GPI), used to anchor various eukaryotic proteins to the cell-surface membrane.
Identifier: GO:0000225
Parent terms: is a hydrolase activity, acting on carbon-nitrogen (but not peptide) bonds, in linear amides; is a deacetylase activity
Aspect: molecular function
Evidence codes: IBA biological aspect of ancestor; IEA electronic annotation

Genes annotated directly (1):
- gpi12 (pig-L family GPI synthesis protein): enables, IEA; IBA
